Gene list: cd82
Species: Homo sapiens
Database: Harmonizome dataset GeneRIF Biological Term Annotations
Description: CD82 molecule. This metastasis suppressor gene product is a membrane glycoprotein that is a member of the transmembrane 4 superfamily. Expression of this gene has been shown to be downregulated in tumor progression of human cancers and can be activated by p53 through a consensus binding sequence in the promoter. Its expression and that of p53 are strongly correlated, and the loss of expression of these two proteins is associated with poor survival for prostate cancer patients. Two alternatively spliced transcript variants encoding distinct isoforms have been found for this gene. [provided by RefSeq, Jul 2008] (NCBI Entrez Gene Database, 3732)
Set type: biological term
Association: gene-biological term associations from literature-supported statements describing functions of genes
Measurement: association by literature curation

Genes (22):
- CD63 (CD63 molecule)
- CD81 (CD81 molecule)
- CD82 (CD82 molecule)
- CTNNB1 (catenin beta 1)
- CXCL12 (C-X-C motif chemokine ligand 12)
- EGFR (epidermal growth factor receptor)
- EPAS1 (endothelial PAS domain protein 1)
- EPCAM (epithelial cell adhesion molecule)
- GM2A (ganglioside GM2 activator)
- HGF (hepatocyte growth factor)
- HIF1A (hypoxia inducible factor 1 subunit alpha)
- ITGA4 (integrin subunit alpha 4)
- ITGA6 (integrin subunit alpha 6)
- ITGB1 (integrin subunit beta 1)
- MAPK1 (mitogen-activated protein kinase 1)
- MAPK3 (mitogen-activated protein kinase 3)
- MET (MET proto-oncogene, receptor tyrosine kinase)
- MIR197 (microRNA 197)
- PLAUR (plasminogen activator, urokinase receptor)
- TP63 (tumor protein p63)
- VAMP7 (vesicle associated membrane protein 7)
- VCAM1 (vascular cell adhesion molecule 1)
